HP_HASHIMOTO_THYROIDITIS
Homo sapiens, MSigDB 2026.2.Hs, Human Phenotype Ontology

Hashimoto thyroiditis. A chronic, autoimmune type of thyroiditis associated with hypothyroidism. [https://orcid.org/0000-0002-0736-9199]

Exact source: HP:0000872

Members (20):
ADA2 AIRE C1S CDKN1B CLCNKB DCLRE1C FEM1B FOXD3 IL18BP ITCH MYT1L PI4KA PLCG2 POLG PTEN SEC23B SLC12A3 STAT5B TBX2 TTC7A
